Gene list: PMC4882864-40478 2016 323 MOESM16 ESM.xlsx-1 List Of AP1 targets-Unnamed 2 JUN
Species: Homo sapiens
Database: Enrichr library Rummagene transcription factors
Study: PMC4882864
Set type: gene sets mined from supplementary tables of open-access papers
Resource: https://rummagene.com/

Genes (63):
- ADAMTS17 (ADAM metallopeptidase with thrombospondin type 1 motif 17)
- ALDH3B1 (aldehyde dehydrogenase 3 family member B1)
- ANKH (ANKH inorganic pyrophosphate transport regulator)
- ARHGEF3 (Rho guanine nucleotide exchange factor 3)
- ATP9A (ATPase phospholipid transporting 9A)
- BANP (BTG3 associated nuclear protein)
- BMERB1 (bMERB domain containing 1)
- BRD7 (bromodomain containing 7)
- CAPN2 (calpain 2)
- CD44 (CD44 molecule (IN blood group))
- CD59 (CD59 molecule (CD59 blood group))
- CHCHD6 (coiled-coil-helix-coiled-coil-helix domain containing 6)
- CLCN1 (chloride voltage-gated channel 1)
- CLMN (calmin)
- CPA4 (carboxypeptidase A4)
- DNM1 (dynamin 1)
- DRC8 (dynein regulatory complex subunit 8)
- FAM167A (family with sequence similarity 167 member A)
- FNDC7 (fibronectin type III domain containing 7)
- GABRR2 (gamma-aminobutyric acid type A receptor subunit rho2)
- HEG1 (heart development protein with EGF like domains 1)
- HRH1 (histamine receptor H1)
- IGF1R (insulin like growth factor 1 receptor)
- IGSF21 (immunoglobin superfamily member 21)
- KCND3 (potassium voltage-gated channel subfamily D member 3)
- KCNMA1 (potassium calcium-activated channel subfamily M alpha 1)
- KRT7 (keratin 7)
- MAP4 (microtubule associated protein 4)
- MBP (myelin basic protein)
- MED1 (mediator complex subunit 1)
- MICAL2 (microtubule associated monooxygenase, calponin and LIM domain containing 2)
- MX1 (MX dynamin like GTPase 1)
- MX2 (MX dynamin like GTPase 2)
- NFS1 (NFS1 cysteine desulfurase)
- NPHP1 (nephrocystin 1)
- NRXN3 (neurexin 3)
- PAK1 (p21 (RAC1) activated kinase 1)
- PDGFRA (platelet derived growth factor receptor alpha)
- PEX6 (peroxisomal biogenesis factor 6)
- PFKFB3 (6-phosphofructo-2-kinase/fructose-2,6-biphosphatase 3)
- PIK3CD (phosphatidylinositol-4,5-bisphosphate 3-kinase catalytic subunit delta)
- PIWIL4 (piwi like RNA-mediated gene silencing 4)
- PRKCA (protein kinase C alpha)
- PRSS23 (serine protease 23)
- PSD3 (pleckstrin and Sec7 domain containing 3)
- RAB27A (RAB27A, member RAS oncogene family)
- RARRES1 (retinoic acid receptor responder 1)
- RASA3 (RAS p21 protein activator 3)
- RGS17 (regulator of G protein signaling 17)
- SH3RF3 (SH3 domain containing ring finger 3)
- SLC43A3 (solute carrier family 43 member 3)
- SPRED2 (sprouty related EVH1 domain containing 2)
- SPSB1 (splA/ryanodine receptor domain and SOCS box containing 1)
- TENM4 (teneurin transmembrane protein 4)
- TEX29 (testis expressed 29)
- TRIM29 (tripartite motif containing 29)
- TRPM8 (transient receptor potential cation channel subfamily M member 8)
- UBAC2 (UBA domain containing 2)
- UBR4 (ubiquitin protein ligase E3 component n-recognin 4)
- VMP1 (vacuole membrane protein 1)
- WIPF1 (WAS/WASL interacting protein family member 1)
- WWTR1 (WW domain containing transcription regulator 1)
- XRRA1 (X-ray radiation resistance associated 1)
